Set: diabetes
Species: Homo sapiens
Database: Enrichr library OMIM Disease
Set type: genes associated with a disease
Resource: http://www.omim.org/downloads

Genes (74):
VEGFA, IDDM8, IDDM20, IDDM11, MBL2, GPD2, IDDM3, PDX1, INS, HFE, IDDM7, IRS2, NEUROD1, IDDM23, IL2RA, IDDM13, WFS1, TCF7L2, PPARG, EPO, SLC30A8, IFIH1, RETN, ACE, GCK,
FOXC2, KLF11, CDKAL1, AVPR2, PTPN22, SLC2A4, GLIS3, ZFP57, CAPN10, NIDDM3, TAGAP, IRS1, OAS1, CEL, ITPR3, SPINK1, IDDM6, FOXP3, MAPK8IP1, PTF1A, SUMO4, KCNJ11, PLAGL1, IGF2BP2, HNF1B,
LIPC, HNF1A, IL6, PBCA, IDDM18, PAX4, AQP2, UCP3, INSR, CTLA4, IDDM15, NIDDM2, NIDDM4, HNF4A, ENPP1, IDDM4, GCGR, CCR5, AVP, ABCC8, IDDMX, IDDM17, AKT2, SLC2A2
